Transcription factor: KDM6B (lysine demethylase 6B) (part 2 of 3)
Species: Homo sapiens
Database: TFLink, small- and large-scale evidence

Targets, continued:
GPR108, GPR132, GPR135, GPR137, GPR137B, GPR137C, GPR146, GPR148, GPR153, GPR157, GPR158, GPR160, GPR161, GPR162, GPR176, GPR180, GPR27, GPR3, GPR37, GPR68, GPR83, GPR85, GPRASP1, GPRIN1, GPRIN2,
GPRIN3, GPS1, GPS2, GPSM1, GPSM2, GPT, GPX1, GPX4, GPX7, GRAMD1A, GRAMD1B, GRAMD1C, GRAMD2A, GRAMD2B, GRB10, GRB2, GRB7, GREB1, GREB1L, GREM2, GREP1, GRHL1, GRHL3, GRHPR, GRID1,
GRID2IP, GRIFIN, GRIK3, GRIK4, GRIK5, GRIN2A, GRIN2B, GRIN2D, GRIP1, GRK4, GRK5, GRK6, GRM3, GRM8, GRPEL1, GRPEL2, GRSF1, GRTP1, GRWD1, GSAP, GSC, GSDMA, GSDME, GSE1, GSG1L,
GSK3A, GSK3B, GSKIP, GSN, GSPT1, GSPT2, GSR, GSS, GSTCD, GSTM2, GSTO2, GSTP1, GSTZ1, GSX1, GTF2A1L, GTF2A2, GTF2E1, GTF2E2, GTF2F2, GTF2H1, GTF2H3, GTF2H4, GTF2H5, GTF2I, GTF2IRD1,
GTF3A, GTF3C1, GTF3C2, GTF3C3, GTF3C4, GTF3C5, GTF3C6, GTPBP1, GTPBP10, GTPBP2, GTPBP3, GTPBP4, GTPBP8, GTSE1, GTSF1, GUCD1, GUCY1A2, GUCY1B1, GUCY2D, GUF1, GUK1, GUSB, GVQW3, GXYLT1, GXYLT2,
GYG1, GYS1, GZF1, GZMM, H1-0, H1-10, H1-2, H1-3, H1-4, H1-5, H2AC11, H2AC20, H2AC21, H2AC25, H2AC6, H2AC7, H2AX, H2AZ1, H2BC11, H2BC12, H2BC13, H2BC15, H2BC17, H2BC18, H2BC21,
H2BC26, H2BC3, H2BC4, H2BC5, H2BC9, H3-3A, H3-5, H3C1, H4C1, H6PD, HACD1, HACD2, HACD3, HACD4, HACE1, HACL1, HACL2, HADH, HAGH, HAGHL, HAMP, HAND2, HAP1, HAPLN1, HAPLN4,
HAPSTR1, HARBI1, HARS2, HAS3, HASPIN, HAT1, HAUS1, HAUS2, HAUS3, HAUS4, HAUS5, HAUS6, HAUS8, HAX1, HBEGF, HBM, HBP1, HBS1L, HCCS, HCFC1, HCFC1R1, HCFC2, HCN2, HCRTR1, HCST,
HDAC1, HDAC10, HDAC11, HDAC3, HDAC4, HDAC5, HDAC7, HDDC3, HDGF, HDGFL1, HDGFL3, HDHD2, HDHD3, HDIP1, HEATR5A, HEBP1, HEBP2, HECA, HECTD1, HECTD4, HECW1, HECW2, HEG1, HELZ, HELZ2,
HEMK1, HEMK2, HENMT1, HERC1, HERC3, HERC5, HERC6, HERPUD1, HES1, HES4, HES6, HES7, HESX1, HEXB, HEXD, HEXIM1, HEY1, HEY2, HEYL, HFM1, HGH1, HGSNAT, HHEX, HHIP, HHIPL1,
HIBADH, HIC1, HIF1A, HIF3A, HIGD1A, HIGD1C, HIGD2A, HIGD2B, HIKESHI, HILPDA, HINT3, HIP1, HIPK2, HIRA, HIRIP3, HIVEP1, HIVEP2, HIVEP3, HJURP, HJV, HLCS, HLF, HLTF, HM13, HMBOX1,
HMBS, HMCES, HMCN2, HMG20A, HMGA1, HMGA2, HMGB1, HMGB2, HMGCL, HMGCS1, HMGN1, HMGN2, HMGN3, HMGN4, HMGXB3, HMGXB4, HMMR, HMOX2, HMSD, HMX1, HMX2, HMX3, HNF1A, HNF4A, HNF4G,
HNRNPA0, HNRNPA1, HNRNPA2B1, HNRNPAB, HNRNPC, HNRNPD, HNRNPDL, HNRNPF, HNRNPH2, HNRNPK, HNRNPL, HNRNPLL, HNRNPM, HNRNPR, HNRNPU, HNRNPUL1, HNRNPUL2, HNRNPUL2-BSCL2, HOATZ, HOGA1, HOMER1, HOMEZ, HOOK1, HOOK2, HOOK3,
HORMAD2, HOXA1, HOXA13, HOXA3, HOXA4, HOXA5, HOXA6, HOXA9, HOXB5, HOXB6, HOXB7, HOXC10, HOXC5, HOXC6, HOXC9, HOXD1, HOXD10, HOXD12, HOXD8, HOXD9, HP1BP3, HPCA, HPCAL1, HPCAL4, HPDL,
HPF1, HPN, HPS1, HPS3, HPS4, HPS5, HPS6, HPSE, HR, HRH3, HS2ST1, HS3ST1, HS3ST2, HS3ST3A1, HS3ST3B1, HS3ST5, HS6ST1, HSBP1L1, HSD11B1L, HSD11B2, HSD17B10, HSD17B14, HSD3B7, HSDL1, HSDL2,
HSF1, HSF2BP, HSF4, HSP90AA1, HSP90AB1, HSPA12B, HSPA14, HSPA2, HSPA4, HSPA4L, HSPA5, HSPA6, HSPA8, HSPA9, HSPB1, HSPB6, HSPB8, HSPB9, HSPBAP1, HSPE1, HSPE1-MOB4, HSPG2, HTATIP2, HTATSF1, HTD2,
HTR5A, HTR7, HTT, HUS1, HUWE1, HVCN1, HYAL1, HYAL3, HYCC2, HYDIN, HYI, HYKK, HYOU1, HYPK, IAH1, IARS1, IARS2, IBA57, IBTK, ICA1, ICA1L, ICAM1, ICAM3, ICAM4, ICAM5,
ICE2, ICMT, ID1, ID2, IDE, IDH1, IDH2, IDH3A, IDH3B, IDI1, IDNK, IDS, IDUA, IER2, IER3IP1, IER5, IER5L, IFFO1, IFFO2, IFI27, IFI27L1, IFI27L2, IFI30, IFITM2, IFNAR1,
IFNGR1, IFRD1, IFRD2, IFT122, IFT140, IFT20, IFT22, IFT25, IFT27, IFT38, IFT52, IFT70A, IFT74, IFT80, IFT88, IFTAP, IGBP1, IGDCC3, IGF1R, IGF2BP1, IGF2BP2, IGF2BP3, IGF2R, IGFBP1, IGFBP2,
IGFBP3, IGFBP4, IGFLR1, IGHMBP2, IGLL1, IGLL5, IGLV11-55, IGLV2-18, IGSF22, IGSF3, IGSF5, IGSF8, IGSF9, IGSF9B, IHH, IK, IKBIP, IKBKB, IKZF1, IKZF2, IKZF3, IKZF4, IKZF5, IL10RA, IL10RB,
IL11, IL12A, IL13, IL15RA, IL17B, IL17D, IL17RA, IL17RC, IL17REL, IL1RAP, IL20RA, IL21R, IL23A, IL27RA, IL32, IL40, IL4I1, IL4R, IL5, IL5RA, IL6, IL6ST, ILDR1, ILDR2, ILF3,
ILK, IMMP2L, IMP4, IMPA1, IMPA2, IMPDH1, IMPDH2, IMPG1, INA, INAFM1, INAFM2, INAVA, INCA1, INCENP, INF2, ING1, ING2, ING3, ING5, INHBB, INIP, INKA1, INKA2, INO80, INO80C,
INO80E, INPP4A, INPP4B, INPP5A, INPP5B, INPP5D, INPP5F, INPP5K, INPPL1, INSC, INSIG1, INSIG2, INSL6, INSM1, INSM2, INSR, INSRR, INTS1, INTS10, INTS11, INTS12, INTS13, INTS14, INTS15, INTS5,
INTS6, INTS6L, INTS7, INTS8, INTS9, INTU, IP6K1, IP6K2, IP6K3, IPMK, IPO11, IPO13, IPO9, IPPK, IQCB1, IQCC, IQCE, IQCH, IQCN, IQGAP1, IQGAP2, IQGAP3, IQUB, IRAK1, IRAK2,
IRF1, IRF2, IRF2BP2, IRF2BPL, IRF4, IRF6, IRGQ, IRS1, IRS2, IRX1, IRX2, IRX2-DT, IRX3, IRX5, ISCA1, ISCA2, ISCU, ISG15, ISG20L2, ISL1, ISL2, ISLR, ISLR2, ISM1, ISM2,
ISOC1, IST1, ITGA2, ITGA3, ITGA4, ITGA5, ITGA6, ITGA7, ITGA9, ITGAV, ITGB1, ITGB1BP1, ITGB2, ITGB3, ITGB3BP, ITGB4, ITGB5, ITGB7, ITGB8, ITIH5, ITM2C, ITPKA, ITPKB, ITPKC, ITPR1,
ITPR2, ITPRID1, ITPRIP, ITPRIPL1, ITSN1, ITSN2, IVD, IVNS1ABP, IZUMO2, IZUMO4, JADE1, JADE2, JAG1, JAG2, JAGN1, JAK3, JARID2, JAZF1, JDP2, JKAMP, JMJD1C, JMJD4, JMJD6, JMJD7, JMJD8,
JMY, JOSD1, JOSD2, JPH1, JPH3, JPT1, JPT2, JRK, JRKL, JSRP1, JTB, JUN, JUNB, JUND, KALRN, KANK3, KANK4, KANSL1, KANSL1L, KANSL2, KANSL3, KAT14, KAT2A, KAT2B, KAT6A,
KAT6B, KAT8, KATNA1, KATNAL1, KATNAL2, KATNB1, KATNBL1, KATNIP, KAZALD1, KBTBD2, KBTBD3, KBTBD4, KBTBD7, KBTBD8, KCMF1, KCNA1, KCNA4, KCNAB1, KCNAB2, KCNAB3, KCNB1, KCNC1, KCNC2, KCNC3, KCNC4,
KCND3, KCNG1, KCNG2, KCNG3, KCNH1, KCNH2, KCNH3, KCNH6, KCNH8, KCNIP3, KCNJ10, KCNJ11, KCNJ14, KCNJ3, KCNJ4, KCNJ5, KCNJ8, KCNK12, KCNK13, KCNK4, KCNK5, KCNK6, KCNK9, KCNMB4, KCNN1,
KCNN4, KCNQ1, KCNQ2, KCNQ3, KCNQ4, KCNQ5, KCNS1, KCNS2, KCNT1, KCP, KCTD1, KCTD10, KCTD11, KCTD12, KCTD13, KCTD21, KCTD5, KCTD6, KCTD7, KCTD8, KCTD9, KDELR1, KDELR2, KDM1A, KDM1B,
KDM2A, KDM2B, KDM3A, KDM3B, KDM4A, KDM4B, KDM4D, KDM5A, KDM5B, KDM6A, KDM7A, KDM8, KDR, KDSR, KEAP1, KHDC1, KHDC3L, KHDC4, KHDRBS1, KHK, KHNYN, KHSRP, KIAA0040, KIAA0319, KIAA0319L,
KIAA0513, KIAA0586, KIAA0753, KIAA0825, KIAA0930, KIAA1143, KIAA1217, KIAA1328, KIAA1549, KIAA1586, KIAA1614, KIAA1671, KIAA1958, KIAA2013, KICS2, KIDINS220, KIF11, KIF14, KIF15, KIF16B, KIF18A, KIF18B, KIF1A, KIF1B, KIF1C,
KIF20B, KIF21A, KIF22, KIF23, KIF25, KIF26A, KIF26B, KIF2A, KIF2C, KIF3B, KIF3C, KIF5A, KIF5B, KIF5C, KIFC2, KIN, KIRREL1, KIRREL2, KIRREL3, KISS1R, KITLG, KIZ, KLC2, KLC4, KLF10,
KLF13, KLF14, KLF16, KLF2, KLF3, KLF6, KLHDC1, KLHDC10, KLHDC2, KLHDC3, KLHDC4, KLHDC8B, KLHDC9, KLHL11, KLHL17, KLHL18, KLHL21, KLHL24, KLHL25, KLHL27, KLHL28, KLHL32, KLHL35, KLHL36, KLHL42,
KLHL5, KLHL7, KLHL9, KLK13, KLK8, KLLN, KLRG1, KLRG2, KMT2A, KMT2B, KMT2C, KMT2D, KMT2E, KMT5A, KMT5B, KMT5C, KNOP1, KNTC1, KPNA2, KPNB1, KPTN, KRABD2, KRABD3, KRAS, KRCC1,
KREMEN1, KREMEN2, KRI1, KRIT1, KRT23, KRT72, KRT8, KRT80, KRTAP10-6, KRTCAP2, KRTCAP3, KSR1, KSR2, KTN1, KXD1, KYAT1, KYAT3, L1TD1, L2HGDH, L3HYPDH, L3MBTL1, LACC1, LACTB, LACTB2, LAD1,
LAGE3, LAIR1, LAMA1, LAMA2, LAMA3, LAMA5, LAMC1, LAMP1, LAMP2, LAMTOR1, LAMTOR2, LAMTOR4, LANCL2, LAP3, LAPTM5, LARP1, LARP1B, LARP4B, LARS2, LASP1, LAT, LAT2, LATS1, LATS2, LAYN,
LBH, LBHD2, LBX1, LCA5, LCAT, LCE3A, LCK, LCLAT1, LCN10, LCN12, LCN15, LCN8, LCNL1, LCOR, LCORL, LCP1, LDAF1, LDAH, LDB1, LDHA, LDHB, LDHC, LDLR, LDLRAD1, LDLRAD3,
LDLRAD4, LDLRAP1, LEF1, LEFTY1, LEFTY2, LEMD1, LEMD2, LEMD3, LENG1, LEP, LEPR, LEPROT, LEPROTL1, LETM1, LETMD1, LFNG, LGALS1, LGI3, LGI4, LGMN, LGR4, LGR5, LHB, LHCGR, LHFPL3,
LHFPL5, LHPP, LHX1, LHX4, LHX6, LIAS, LIAT1, LIF, LIG1, LIG3, LIG4, LIM2, LIMA1, LIMD1, LIMD2, LIME1, LIMK1, LIMK2, LIMS1, LIMS2, LIN28A, LIN52, LIN54, LIN7B, LIN7C,
LIN9, LINGO4, LIPA, LIPC, LIPG, LIPT1, LIPT2, LITAFD, LIX1L, LLGL1, LLGL2, LLPH, LMAN1, LMBR1, LMBRD1, LMBRD2, LMF1, LMF2, LMLN, LMNA, LMNB1, LMO1, LMO2, LMO7, LMTK2,
LMTK3, LNP1, LNPEP, LNPK, LNX2, LOC112694756, LOC645967, LOC730098, LONP1, LONP2, LONRF3, LPAR1, LPAR2, LPAR3, LPCAT1, LPCAT3, LPCAT4, LPGAT1, LPIN2, LPIN3, LPXN, LRATD2, LRCH1, LRCH3, LRCH4,
LRFN1, LRFN2, LRFN3, LRFN4, LRIF1, LRIG3, LRP1, LRP11, LRP12, LRP2, LRP2BP, LRP3, LRP6, LRP8, LRPAP1, LRPPRC, LRR1, LRRC1, LRRC14, LRRC20, LRRC23, LRRC24, LRRC27, LRRC28, LRRC32,
LRRC37A3, LRRC37B, LRRC4, LRRC40, LRRC42, LRRC45, LRRC46, LRRC47, LRRC57, LRRC58, LRRC59, LRRC63, LRRC71, LRRC73, LRRC75A, LRRC8A, LRRC8B, LRRC8C, LRRC8D, LRRC8E, LRRCC1, LRRIQ3, LRRK1, LRRN1, LRSAM1,
LRTOMT, LRWD1, LSM1, LSM10, LSM11, LSM14A, LSM14B, LSM3, LSM5, LSM6, LSM7, LSR, LSS, LST1, LTAP1, LTB4R, LTBP1, LTBP2, LTBP3, LTBP4, LTBR, LTK, LTN1, LTO1, LTV1,
LUC7L, LUC7L2, LUC7L3, LURAP1, LUZP1, LUZP2, LXN, LY6G5C, LY75, LYAR, LYL1, LYNX1, LYPD3, LYPD4, LYPD5, LYPLA2, LYPLAL1, LYRM1, LYRM2, LYRM4, LYRM9, LYSET, LYSMD3, LYST, LZIC,
LZTR1, LZTS1, LZTS2, LZTS3, M6PR, MAB21L2, MACF1, MACIR, MACO1, MACROD1, MACROD2, MACROH2A1, MAD1L1, MAD2L1BP, MAD2L2, MADCAM1, MAEA, MAF, MAF1, MAFA, MAFB, MAFG, MAFK, MAG, MAGEF1,
MAGI1, MAGI2, MAGI3, MAGOH, MAK, MAK16, MAL, MALSU1, MALT1, MAMDC4, MAML1, MAML3, MAMSTR, MAN1A1, MAN1A2, MAN1B1, MAN1C1, MAN2A1, MAN2A2, MAN2B1, MAN2B2, MAN2C1, MANBA, MANBAL, MANEA,
MANEAL, MANF, MANSC1, MAOA, MAP1A, MAP1B, MAP1LC3B, MAP2, MAP2K1, MAP2K2, MAP2K3, MAP2K4, MAP2K5, MAP2K7, MAP3K1, MAP3K10, MAP3K11, MAP3K12, MAP3K14, MAP3K3, MAP3K4, MAP3K5, MAP3K7, MAP3K7CL, MAP3K8,
MAP3K9, MAP4, MAP4K1, MAP4K2, MAP4K3, MAP4K5, MAP6D1, MAP7D1, MAP9, MAPDA, MAPK1, MAPK11, MAPK12, MAPK15, MAPK1IP1L, MAPK6, MAPK7, MAPK8, MAPK8IP2, MAPK8IP3, MAPK9, MAPKAP1, MAPKAPK3, MAPKAPK5, MAPKBP1,
MAPRE1, MAPRE2, MAPRE3, MAPT, MARCHF2, MARCHF3, MARCHF4, MARCHF5, MARCHF6, MARCHF7, MARCHF8, MARCHF9, MARF1, MARK2, MARK3, MARK4, MARS1, MARS2, MARVELD1, MASP2, MAST1, MAST3, MAST4, MASTL, MAT2A,
MAT2B, MATCAP1, MATCAP2, MATN3, MATR3, MAU2, MAVS, MAX, MAZ, MB, MB21D2, MBD1, MBD2, MBD3, MBD3L1, MBD4, MBD5, MBD6, MBIP, MBLAC2, MBNL1, MBNL3, MBOAT1, MBOAT2, MBOAT7,
MBP, MBTD1, MBTPS1, MBTPS2, MC1R, MC5R, MCAT, MCC, MCCC1, MCEE, MCF2L2, MCFD2, MCIDAS, MCL1, MCM10, MCM3AP, MCM4, MCM5, MCM6, MCM7, MCM8, MCM9, MCMBP, MCMDC2, MCOLN1,
MCPH1, MCRIP1, MCRIP2, MCTP1, MCTP2, MCU, MCUB, MDGA2, MDH1, MDH1B, MDH2, MDK, MDM2, MDM4, MDN1, MDP1, ME1, ME2, MECR, MED1, MED12L, MED13, MED13L, MED14, MED15,
MED20, MED21, MED22, MED23, MED24, MED26, MED29, MED30, MED31, MED4, MED8, MED9, MEDAG, MEF2A, MEF2B, MEF2C, MEF2D, MEFV, MEGF10, MEGF8, MEGF9, MEI1, MEIG1, MEIKIN, MEIOB,
MEIOC, MEIS1, MEIS2, MELK, MELTF, MEMO1, MEOX2, MEPCE, MERTK, MESD, MESP1, MEST, MET, METAP1D, METAP2, METRN, METTL1, METTL13, METTL15, METTL18, METTL21A, METTL22, METTL23, METTL25, METTL25B,
METTL26, METTL27, METTL5, MEX3A, MEX3B, MEX3D, MFAP2, MFAP3, MFAP4, MFF, MFGE8, MFN1, MFN2, MFNG, MFSD12, MFSD2A, MFSD2B, MFSD6, MGA, MGAT2, MGAT3, MGAT4A, MGAT4B, MGAT5, MGAT5B,
MGME1, MGMT, MGRN1, MGST3, MIA2, MIA3, MIB1, MIB2, MICALL2, MICB, MICOS13, MICU2, MIDEAS, MIDN, MIEF1, MIEF2, MIEN1, MIER1, MIER2, MIF4GD, MIGA1, MIGA2, MIIP, MIMS1, MIMS2,
MINAR1, MINDY1, MINDY2, MINDY4, MINK1, MINPP1, MIPEP, MIPOL1, MIR1915HG, MIR9-1HG, MIS12, MIS18A, MIS18BP1, MISFA, MISO1, MISP, MISP3, MITF, MIX23, MIXL1, MKI67, MKKS, MKLN1, MKNK1, MKNK2,
MKRN1, MKRN2, MKS1, MLEC, MLH1, MLLT1, MLLT10, MLLT3, MLST8, MLX, MLXIP, MMADHC, MMP14, MMP15, MMP16, MMP17, MMP2, MMP23B, MMP24, MMP24OS, MMP25, MMRN2, MMS19, MMUT, MNAT1,
MND1, MNMIP1, MNS1, MNT, MNX1, MOAP1, MOB1A, MOB1B, MOB3A, MOB3B, MOB3C, MOBP, MOCOS, MOCS1, MOCS3, MOGAT3, MOGS, MON1A, MON1B, MON2, MORC1, MORC2, MORC3, MORF4L1, MORF4L2,
MORN1, MORN2, MORN4, MORN5, MOSMO, MOSPD1, MPC1, MPC2, MPDU1, MPG, MPHOSPH10, MPHOSPH6, MPHOSPH8, MPHOSPH9, MPI, MPL, MPLKIP, MPND, MPP3, MPPE1, MPRIP, MPZL3, MRAP, MRC2, MRE11,
MRFAP1, MRFAP1L1, MRGBP, MRGPRF, MRI1, MRM1, MRM2, MRM3, MROH1, MROH5, MROH6, MROH7, MROH8, MRPL10, MRPL11, MRPL12, MRPL14, MRPL15, MRPL16, MRPL17, MRPL18, MRPL19, MRPL2, MRPL20, MRPL21,
MRPL24, MRPL27, MRPL28, MRPL3, MRPL32, MRPL33, MRPL34, MRPL36, MRPL39, MRPL40, MRPL41, MRPL42, MRPL44, MRPL45, MRPL46, MRPL47, MRPL49, MRPL50, MRPL51, MRPL52, MRPL53, MRPL54, MRPL55, MRPL57, MRPL58,
MRPL9, MRPS10, MRPS11, MRPS12, MRPS14, MRPS15, MRPS16, MRPS17, MRPS18A, MRPS18B, MRPS2, MRPS23, MRPS25, MRPS26, MRPS27, MRPS28, MRPS30, MRPS31, MRPS33, MRPS34, MRPS35, MRPS6, MRPS7, MRPS9, MRRF,
MRS2, MRTFA, MRTFB, MRTO4, MS4A13, MSANTD3, MSH2, MSH3, MSH4, MSH5, MSH6, MSI2, MSL1, MSLN, MSLNL, MSMO1, MSMP, MSRB1, MSRB2, MSRB3, MST1R, MSTO1, MT1E, MT1F, MT1G,
MT1H, MT1X, MTA1, MTA2, MTA3, MTCH1, MTCH2, MTCL1, MTCL2, MTDH, MTERF1, MTERF2, MTERF3, MTERF4, MTF1, MTF2, MTFMT, MTFP1, MTFR1, MTG1, MTG2, MTHFD1, MTHFD2, MTHFD2L, MTHFS,
MTHFSD, MTIF2, MTIF3, MTMR10, MTMR14, MTMR2, MTMR4, MTMR8, MTOR, MTPN, MTR, MTRES1, MTREX, MTRF1L, MTRFR, MTRNR2L12, MTRNR2L8, MTSS1, MTSS2, MTX1, MTX2, MTX3, MUC1, MUC3A, MUC4,
MUL1, MUS81, MVB12B, MVD, MVK, MVP, MX2, MXD1, MXD4, MYADML2, MYB, MYBBP1A, MYBL2, MYBPC2, MYC, MYCBP, MYCBP2, MYCBPAP, MYCL, MYCN, MYD88, MYDGF, MYEF2, MYG1, MYH10,
MYH14, MYH7B, MYH9, MYL10, MYL11, MYL12A, MYL12B, MYL3, MYL6, MYL6B, MYL9, MYLIP, MYLK2, MYO15B, MYO18A, MYO19, MYO1B, MYO1C, MYO1D, MYO1G, MYO3A, MYO5A, MYO5C, MYO7A, MYO9B,
MYOCD, MYOM3, MYORG, MYPOP, MYRF, MZB1, MZF1, MZT1, MZT2A, MZT2B, N4BP1, N4BP2, N4BP2L1, N4BP2L2, N4BP3, NAA15, NAA16, NAA20, NAA30, NAA35, NAA38, NAA40, NAA50, NAA60, NAA80,
NAAA, NAALAD2, NAALADL2, NAB2, NABP1, NABP2, NACAD, NADK, NADK2, NAE1, NAF1, NAGA, NAGK, NAGPA, NAIF1, NALCN, NANOS1, NANOS3, NANP, NANS, NAP1L1, NAP1L3, NAP1L5, NAPA, NAPB,
NAPEPLD, NAPRT, NAPSA, NARS1, NARS2, NAT14, NAT16, NAT9, NATD1, NAV1, NAV2, NAXE, NBEAL1, NBEAL2, NBN, NBPF1, NBPF26, NBPF3, NCAM1, NCAM2, NCAN, NCAPD2, NCAPD3, NCAPG, NCAPG2,
NCAPH, NCAPH2, NCBP1, NCBP2, NCBP2AS2, NCBP3, NCDN, NCEH1, NCK1, NCK2, NCKAP5L, NCKIPSD, NCOA1, NCOA2, NCOA3, NCOA5, NCOA6, NCOR2, NCR2, NCR3LG1, NCS1, NDE1, NDFIP2, NDNF, NDOR1,
NDRG2, NDRG3, NDST2, NDST3, NDUFA10, NDUFA11, NDUFA12, NDUFA13, NDUFA2, NDUFA3, NDUFA6, NDUFA7, NDUFAB1, NDUFAF1, NDUFAF3, NDUFAF4, NDUFAF6, NDUFAF7, NDUFAF8, NDUFB1, NDUFB10, NDUFB11, NDUFB3, NDUFB6, NDUFB7,
NDUFB8, NDUFB9, NDUFC2, NDUFC2-KCTD14, NDUFS1, NDUFS3, NDUFS6, NDUFS7, NDUFV1, NDUFV2, NDUFV3, NEBL, NECAB3, NECAP1, NECAP2, NECTIN1, NECTIN2, NECTIN3, NEDD1, NEDD4L, NEGR1, NEIL1, NEIL2, NEIL3, NEK1,
NEK10, NEK11, NEK2, NEK4, NEK5, NEK7, NEK8, NELFA, NELFB, NELFCD, NELFE, NELL1, NELL2, NEMP1, NEMP2, NEO1, NET1, NETO1, NETO2, NEU1, NEURL1B, NEURL2, NEURL3, NEURL4, NF1,
NF2, NFAM1, NFATC1, NFATC2IP, NFATC3, NFE2, NFE2L1, NFE2L2, NFE2L3, NFIA, NFIC, NFIL3, NFIX, NFKB1, NFKB2, NFKBIA, NFKBIB, NFKBID, NFKBIE, NFKBIZ, NFRKB, NFS1, NFU1, NFXL1, NFYA,
NFYB, NFYC, NGLY1, NGRN, NHEJ1, NHERF1, NHERF2, NHLRC2, NHLRC3, NHLRC4, NHSL1, NHSL3, NIBAN2, NIBAN3, NICN1, NICOL1, NID1, NID2, NIF3L1, NIFK, NIM1K, NIN, NINJ1, NINL, NIP7,
NIPA2, NIPAL1, NIPBL, NIPSNAP1, NIPSNAP2, NIPSNAP3A, NIT1, NKAIN1, NKAIN2, NKAIN4, NKD1, NKD2, NKIRAS2, NKPD1, NKRF, NKTR, NKX2-8, NKX3-1, NKX6-2, NLE1, NLGN1, NLGN2, NLGN4X, NLK, NLN,
NLRC5, NLRP1, NLRX1, NMB, NMD3, NME1, NME2, NME3, NME4, NME6, NME9, NMNAT1, NMRAL1, NMRK1, NMRK2, NMT1, NMT2, NMUR1, NNAT, NNT, NOC2L, NOC3L, NOC4L, NOCT, NOD1,
NOD2, NOG, NOL10, NOL11, NOL3, NOL4, NOL4L, NOL7, NOL8, NOL9, NOM1, NOMO2, NOP14, NOP16, NOP53, NOP56, NOP58, NOP9, NOPCHAP1, NOS1AP, NOS3, NOSIP, NOTCH1, NOTUM, NOVA2,
NOX5, NOXA1, NOXO1, NPAP1, NPAS1, NPAS2, NPAS3, NPAS4, NPAT, NPC1, NPDC1, NPFFR1, NPHP1, NPHP3, NPHP4, NPHS1, NPIPB2, NPM2, NPM3, NPPB, NPPC, NPR1, NPR2, NPR3, NPRL3,
NPTX1, NPTXR, NPW, NPY1R, NPY2R, NQO2, NR1D1, NR1D2, NR1H2, NR2C1, NR2C2, NR2F1, NR2F6, NR3C1, NR3C2, NR4A1, NR4A2, NR4A3, NR5A2, NR6A1, NRARP, NRAS, NRBP1, NRBP2, NRDC,
NRDE2, NREP, NRF1, NRG2, NRIP3, NRK, NRL, NRN1, NRN1L, NRP1, NRP2, NRROS, NRSN1, NRTN, NRXN2, NRXN3, NSA2, NSD1, NSD2, NSD3, NSFL1C, NSL1, NSMAF, NSMCE1, NSMCE2,
NSMCE4A, NSMF, NSUN2, NSUN3, NSUN4, NSUN5, NSUN6, NSUN7, NT5C, NT5C2, NT5C3B, NT5DC1, NT5DC2, NT5DC3, NTAN1, NTAQ1, NTF4, NTHL1, NTN1, NTN3, NTN4, NTN5, NTNG2, NTPCR, NTRK1,
NTRK3, NTSR1, NUB1, NUBP1, NUBP2, NUBPL, NUCB2, NUCLEOLIN, NUDCD2, NUDT1, NUDT14, NUDT16L1, NUDT17, NUDT18, NUDT19, NUDT2, NUDT21, NUDT22, NUDT3, NUDT4, NUDT4B, NUDT6, NUDT8, NUDT9, NUF2,
NUFIP1, NUFIP2, NUMA1, NUMB, NUMBL, NUP133, NUP153, NUP160, NUP188, NUP210, NUP214, NUP37, NUP42, NUP43, NUP50, NUP54, NUP58, NUP62, NUP85, NUP88, NUP93, NUP98, NUPR1, NUS1, NUSAP1,
NUTF2, NXF1, NXNL2, NXPE3, NXPH1, NXPH4, NXT1, NYAP1, OAF, OAS3, OASL, OAT, OAZ1, OAZ2, OBSCN, OBSCN-AS1, OCEL1, OCLN, OCRL, ODAD1, ODAD4, ODC1, ODR4, OGDH, OGDHL,
OGFOD1, OGFOD2, OGFOD3, OGFR, OGFRL1, OIP5, OLA1, OLFM2, OLFM3, OLFML2B, OLIG1, OLIG2, OMA1, ONECUT1, ONECUT2, OOEP, OPA1, OPRL1, OR3A2, ORAI1, ORAI3, ORC2, ORC3, ORC4, ORC5,
ORC6, ORMDL1, ORMDL2, ORMDL3, OS9, OSBPL11, OSBPL1A, OSBPL3, OSBPL6, OSBPL7, OSBPL8, OSBPL9, OSCAR, OSCP1, OSER1, OSM, OSR2, OST4, OSTF1, OTP, OTUD1, OTUD3, OTUD4, OTUD5, OTUD6B,
OTUD7B, OTULIN, OTX1, OVCA2, OVOL1, OXA1L, OXCT1, OXLD1, OXNAD1, OXSM, OXSR1, OXT, P2RX1, P2RX4, P2RX5, P2RY2, P2RY6, P2RY8, P3H1, P3H3, P4HA1, P4HB, P4HTM, PA2G4, PAAF1,
PABIR1, PABIR2, PABPC1, PABPC1L, PABPC4, PABPN1, PACC1, PACRGL, PACS1, PACS2, PACSIN2, PACSIN3, PADI2, PADI4, PAF1, PAFAH1B1, PAFAH1B2, PAFAH1B3, PAFAH2, PAG1, PAGR1, PAH, PAICS, PAK1, PAK2,
PAK4, PAK6, PALB2, PALD1, PALLD, PALM, PALM2AKAP2, PALS1, PALS2, PAN2, PAN3, PANK2, PANK3, PANO1, PANX1, PANX2, PAOX, PAPLN, PAPOLA, PAPOLB, PAPOLG, PAPSS1, PAQR4, PAQR6, PAQR9,
PARD3, PARD3B, PARD6A, PARD6B, PARK7, PARL, PARP1, PARP11, PARP16, PARP2, PARP3, PARP4, PARP8, PARP9, PARPBP, PARS2, PARVA, PASK, PATJ, PATL1, PATZ1, PAX5, PAX6, PAX7, PAX8,
PAXBP1, PAXIP1, PAXX, PBK, PBRM1, PBX2, PBX3, PBX4, PC, PCBD2, PCBP1, PCBP2, PCBP3, PCBP4, PCDH10, PCDH17, PCDH19, PCDH7, PCDH8, PCDH9, PCDHAC1, PCDHGA8, PCED1A, PCED1B, PCF11,
PCGF1, PCGF3, PCGF5, PCID2, PCIF1, PCK2, PCLAF, PCLO, PCM1, PCMTD1, PCNA, PCNP, PCNT, PCNX1, PCNX2, PCNX3, PCNX4, PCSK4, PCSK5, PCSK7, PCTP, PCYT1A, PCYT2, PDCD10, PDCD11,
PDCD2, PDCD2L, PDCD5, PDCD6, PDCL2, PDE10A, PDE11A, PDE1B, PDE1C, PDE3A, PDE3B, PDE4A, PDE5A, PDE6B, PDE6D, PDE7A, PDE8A, PDE8B, PDF, PDGFA, PDGFD, PDGFRB, PDHA1, PDHX, PDIA2,
PDIA3, PDIA4, PDIA5, PDIK1L, PDK1, PDK2, PDLIM5, PDLIM7, PDP1, PDRG1, PDS5A, PDS5B, PDSS1, PDSS2, PDXDC1, PDXK, PDXP, PDZD2, PDZD8, PDZD9, PEAK1, PEAK3, PEAR1, PEBP4, PECR,
PEDS1, PEDS1-UBE2V1, PEF1, PEG3, PELI1, PELI2, PELI3, PELP1, PEMT, PENK, PEPD, PER1, PER3, PERCC1, PERM1, PERP, PES1, PET117, PEX1, PEX10, PEX11G, PEX12, PEX13, PEX14, PEX19,
PEX26, PEX3, PEX39, PEX5, PEX6, PFAS, PFDN2, PFDN4, PFDN5, PFKFB2, PFKFB3, PFKL, PFKM, PFKP, PFN1, PFN2, PFN3, PFN4, PGAM2, PGAM5, PGAP1, PGAP2, PGAP3, PGAP6, PGBD1,
PGBD2, PGBD3, PGBD5, PGCKA1, PGD, PGGHG, PGGT1B, PGK1, PGLYRP1, PGM1, PGM2, PGM2L1, PGM3, PGP, PGPEP1, PGPEP1L, PGRMC1, PGS1, PHACTR2, PHAF1, PHB1, PHB2, PHC2, PHETA1, PHETA2,
PHF1, PHF10, PHF13, PHF14, PHF19, PHF2, PHF20, PHF21A, PHF21B, PHF23, PHF3, PHF7, PHGDH, PHIP, PHKB, PHKG1, PHKG2, PHLDA3, PHLDB1, PHLDB3, PHLPP1, PHLPP2, PHOSPHO1, PHPT1, PHTF1,
PHTF2, PHYH, PHYHIPL, PHYKPL, PI4K2A, PIANP, PIAS1, PIAS3, PIAS4, PIBF1, PICALM, PICK1, PIDD1, PIERCE1, PIERCE2, PIEZO1, PIEZO2, PIF1, PIGC, PIGG, PIGH, PIGL, PIGM, PIGN, PIGO,
PIGP, PIGQ, PIGT, PIGU, PIGV, PIGW, PIGX, PIGY, PIGZ, PIH1D1, PIH1D2, PIK3AP1, PIK3C2A, PIK3C2B, PIK3C3, PIK3IP1, PIK3R1, PIK3R3, PIK3R5, PIKFYVE, PIM1, PIM3, PIMREG, PIN1, PINK1,
PINLYP, PINX1, PIP4K2A, PIP4K2C, PIP4P1, PIP4P2, PIP5K1A, PIP5K1B, PIP5KL1, PIPOX, PITHD1, PITPNA, PITPNC1, PITPNM1, PITPNM2, PITRM1, PITX3, PIWIL2, PIWIL4, PJA2, PJVK, PKD1, PKD1L1, PKD2, PKDCC,
PKIA, PKIG, PKM, PKMYT1, PKN1, PKN2, PKN3, PKNOX1, PKP1, PKP3, PLA2G12A, PLA2G15, PLA2G4B, PLA2G4C, PLA2G6, PLA2R1, PLAAT5, PLAC8, PLAG1, PLAGL1, PLAGL2, PLAU, PLBD2, PLCB2, PLCB3,
PLCB4, PLCD1, PLCD3, PLCG1, PLCL1, PLCXD1, PLCXD2, PLD1, PLD2, PLD3, PLD4, PLD6, PLEC, PLEKHA2, PLEKHA3, PLEKHB1, PLEKHD1, PLEKHF1, PLEKHF2, PLEKHG1, PLEKHG2, PLEKHG3, PLEKHH1, PLEKHH2, PLEKHH3,
PLEKHJ1, PLEKHM2, PLEKHM3, PLEKHN1, PLEKHO2, PLGRKT, PLIN3, PLK1, PLK2, PLK3, PLK4, PLLP, PLOD1, PLOD3, PLPBP, PLPP1, PLPP2, PLPP3, PLPP5, PLPP6, PLPPR2, PLRG1, PLS1, PLSCR1, PLSCR3,
PLTP, PLXDC1, PLXNA2, PLXNB1, PLXNB3, PLXNC1, PLXND1, PM20D2, PMAIP1, PMEL, PMEPA1, PMF1, PML, PMM1, PMP22, PMPCA, PMPCB, PMS1, PNKD, PNLDC1, PNMA1, PNMA2, PNMT, PNPLA6, PNPLA7,
PNPLA8, PNPT1, PNRC1, POC1B, POC5, POFUT1, POFUT2, POFUT3, POFUT4, POGK, POGLUT1, POGLUT2, POLA1, POLD1, POLD2, POLD3, POLDIP2, POLDIP3, POLE, POLE2, POLE3, POLE4, POLG, POLG2, POLH,
POLI, POLK, POLM, POLN, POLR1A, POLR1B, POLR1C, POLR1D, POLR1E, POLR1G, POLR1H, POLR2A, POLR2B, POLR2D, POLR2E, POLR2F, POLR2G, POLR2H, POLR2I, POLR2J3, POLR2L, POLR2M, POLR3B, POLR3C, POLR3D,
POLR3E, POLR3F, POLR3G, POLR3H, POLR3K, POM121L2, POMGNT1, POMK, POMP, POMT1, POMT2, PON2, PON3, POP1, POP7, POR, POT1, POU2AF1, POU2F1, POU2F2, POU3F1, POU3F2, POU3F3, POU6F1, POU6F2,
PPA2, PPAN, PPARA, PPARD, PPARG, PPARGC1B, PPAT, PPCDC, PPDPF, PPEF1, PPFIA1, PPFIA3, PPFIA4, PPFIBP1, PPHLN1, PPIA, PPIB, PPID, PPIE, PPIF, PPIH, PPIL2, PPIL3, PPIL4, PPIL6,
PPL, PPM1A, PPM1B, PPM1D, PPM1E, PPM1F, PPM1G, PPM1H, PPM1K, PPM1L, PPM1M, PPOX, PPP1CA, PPP1CB, PPP1CC, PPP1R10, PPP1R12B, PPP1R13B, PPP1R13L, PPP1R14A, PPP1R14B, PPP1R14C, PPP1R15A, PPP1R15B, PPP1R16A,
PPP1R16B, PPP1R17, PPP1R1C, PPP1R2, PPP1R21, PPP1R35, PPP1R36, PPP1R37, PPP1R3B, PPP1R3C, PPP1R3D, PPP1R3E, PPP1R42, PPP1R7, PPP1R8, PPP1R9A, PPP1R9B, PPP2CA, PPP2R1A, PPP2R1B, PPP2R2A, PPP2R2C, PPP2R2D, PPP2R3C, PPP2R5A,
PPP2R5B, PPP2R5C, PPP2R5D, PPP2R5E, PPP3CA, PPP3CB, PPP3CC, PPP3R1, PPP4C, PPP4R1, PPP4R2, PPP4R3A, PPP4R3B, PPP4R4, PPP5C, PPP5D1P, PPP6C, PPP6R1, PPP6R2, PPP6R3, PPRC1, PPT1, PRADC1, PRAF2, PRCP,
PRDM1, PRDM10, PRDM11, PRDM12, PRDM15, PRDM16, PRDM2, PRDM4, PRDM5, PRDM8, PRDX1, PRDX2, PRDX3, PRDX5, PRDX6, PREB, PRELID1, PREP, PREPL, PRICKLE1, PRICKLE3, PRICKLE4, PRIMA1, PRIMPOL, PRKAA1,
PRKAA2, PRKAB1, PRKAB2, PRKACA, PRKACB, PRKAG1, PRKAG2, PRKAR1A, PRKAR1B, PRKAR2A, PRKAR2B, PRKCA, PRKCB, PRKCD, PRKCE, PRKCG, PRKCI, PRKCQ, PRKD2, PRKD3, PRKDC, PRKN, PRKRIP1, PRMT1, PRMT2,
PRMT3, PRMT5, PRMT6, PRMT7, PRMT9, PROCA1, PROK2, PROKR1, PRORP, PROS1, PROSER1, PROSER2, PROSER3, PROX1, PRPF18, PRPF19, PRPF3, PRPF38A, PRPF38B, PRPF39, PRPF4, PRPF40A, PRPF40B, PRPF6, PRPSAP1,
PRPSAP2, PRR12, PRR14, PRR14L, PRR18, PRR19, PRR22, PRR25, PRR29, PRR34, PRR35, PRR36, PRR5, PRR5-ARHGAP8, PRR7, PRRC2A, PRRC2B, PRRG4, PRRT1B, PRRT2, PRRT3, PRRT4, PRSS12, PRSS22, PRSS27,
PRSS3, PRSS36, PRSS42P, PRSS51, PRTFDC1, PRTG, PRUNE1, PRUNE2, PRX, PRXL2A, PRXL2C, PSAP, PSAT1, PSCA, PSD, PSD2, PSEN1, PSEN2, PSENEN, PSIP1, PSKH1, PSKH2, PSMA1, PSMA2, PSMA4,
PSMA5, PSMA6, PSMA7, PSMA8, PSMB1, PSMB5, PSMB7, PSMC3, PSMC3IP, PSMC4, PSMC6, PSMD1, PSMD11, PSMD12, PSMD13, PSMD2, PSMD3, PSMD4, PSMD5, PSMD6, PSMD7, PSMD9, PSME1, PSME2, PSME3,
PSME3IP1, PSME4, PSMG1, PSMG2, PSMG3, PSMG4, PSPC1, PSPH, PSRC1, PSTK, PSTPIP1, PSTPIP2, PTAFR, PTAR1, PTBP1, PTBP3, PTCD1, PTCD3, PTCH1, PTCH2, PTCRA, PTDSS1, PTDSS2, PTEN, PTGDS,
PTGER1, PTGER2, PTGER4, PTGES2, PTGES3, PTGES3L, PTGFRN, PTGIR, PTGR1, PTGR2, PTGR3, PTGS2, PTH1R, PTH2R, PTHLH, PTK2B, PTK6, PTK7, PTMA, PTOV1, PTP4A2, PTPDC1, PTPMT1, PTPN1, PTPN12,
PTPN13, PTPN18, PTPN23, PTPN3, PTPN4, PTPN5, PTPN6, PTPN7, PTPN9, PTPRCAP, PTPRD, PTPRE, PTPRG, PTPRJ, PTPRN2, PTPRS, PTPRZ1, PTRHD1, PTTG1, PTTG1IP, PUF60, PUM1, PUM2, PURA, PURB,
PUS1, PUS10, PUS3, PUSL1, PVALB, PVALEF, PVR, PWP1, PWWP2A, PWWP2B, PWWP3A, PXDC1, PXDN, PXDNL, PXK, PXMP2, PXT1, PXYLP1, PYCARD, PYCR1, PYCR2, PYDC1, PYGB, PYM1, PYROXD1,
PYROXD2, PYY, QARS1, QDPR, QKI, QNG1, QPCT, QPCTL, QPRT, QRFPR, QRSL1, QSER1, QSOX1, QSOX2, QTRT1, R3HCC1, R3HCC1L, R3HDM2, RAB10, RAB11A, RAB11FIP1, RAB11FIP2, RAB11FIP3, RAB12, RAB14,
RAB15, RAB18, RAB1A, RAB1B, RAB20, RAB21, RAB22A, RAB24, RAB26, RAB27B, RAB28, RAB29, RAB2A, RAB2B, RAB31, RAB32, RAB33B, RAB34, RAB36, RAB39A, RAB3A, RAB3B, RAB3D, RAB3IL1, RAB3IP,
RAB40B, RAB40C, RAB4A, RAB5A, RAB5C, RAB5IF, RAB6A, RAB7A, RAB8A, RAB8B, RAB9A, RABAC1, RABEP1, RABEP2, RABEPK, RABGAP1L, RABGEF1, RABGGTA, RABIF, RABL3, RABL6, RAC2, RAC3, RACGAP1, RAD1,
RAD17, RAD18, RAD21L1, RAD23A, RAD23B, RAD51, RAD51AP1, RAD51AP2, RAD51B, RAD51C, RAD51D, RAD52, RAD54L, RAD9A, RAE1, RAET1G, RAF1, RAG1, RAG2, RALA, RALB, RALBP1, RALGAPA2, RALGAPB, RALGDS,
RALGPS1, RALGPS2, RALY, RALYL, RAMP1, RAN, RANBP1, RANBP10, RANBP3, RANBP6, RANBP9, RANGAP1, RANGRF, RAP1A, RAP1B, RAP1GDS1, RAP2B, RAPGEF1, RAPGEF2, RAPGEF4, RAPSN, RARG, RARRES1, RARS1, RARS2,
RASA1, RASA2, RASD1, RASD2, RASEF, RASGEF1B, RASGEF1C, RASGRF2, RASGRP2, RASL10A, RASL10B, RASL11B, RASSF1, RASSF2, RASSF4, RASSF5, RAVER1, RAVER2, RAX, RAX2, RB1, RBBP4, RBBP5, RBBP6, RBBP8
